Organism: Homo sapiens
Source: Probes & Drugs

Targets (4):
- PHGDH (phosphoglycerate dehydrogenase): biochemical pActivity 6.38
- FBP1 (fructose-bisphosphatase 1): covalent
- MGLL (monoglyceride lipase): covalent; biochemical pActivity 6.13
- FAAH (fatty acid amide hydrolase): covalent; biochemical pActivity 4.47

Compound: PD135237
